Organism: Homo sapiens
Source: Probes & Drugs

Targets (4):
- F10 (coagulation factor X): biochemical pActivity 5.1
- F2 (coagulation factor II, thrombin): biochemical pActivity 8.24
- MAPT (microtubule associated protein tau): biochemical pActivity 5.05
- USP2 (ubiquitin specific peptidase 2): biochemical pActivity 4.85

Compound: PD231176
